Gene set: mitochondrial proton-transporting atp synthase complex
Species: Homo sapiens
Database: Harmonizome dataset COMPARTMENTS Text-mining Protein Localization Evidence Scores
Description: A proton-transporting ATP synthase complex found in the mitochondrial membrane. (Gene Ontology, GO_0005753)
Set type: cellular component
Association: protein-cellular component associations from automated text-mining of biomedical literature
Measurement: association by text-mining

Genes (9):
- ATPAF2 (ATP synthase mitochondrial F1 complex assembly factor 2)
- TMEM70 (transmembrane protein 70)
- ATP5F1E (ATP synthase F1 subunit epsilon)
- CCL19 (C-C motif chemokine ligand 19)
- ZBTB16 (zinc finger and BTB domain containing 16)
- OTC (ornithine transcarbamylase)
- HCRT (hypocretin neuropeptide precursor)
- MT-ATP8 (mitochondrially encoded ATP synthase 8)
- TRH (thyrotropin releasing hormone)
